# hsa-mir-4519

Organism: Homo sapiens
Source: miEAA, NPInter mature

microRNAs (1):
hsa-miR-106a-3p
